# WD40-repeat domain binding

Organism: Dictyostelium discoideum
Source: Gene Ontology annotations
Aspect: molecular function
Evidence codes: IEA electronic annotation; IPI physical interaction

Binding to a WD40 repeat domain of a protein. The WD40 repeat is a short structural motif of approximately 40 amino acids, often terminating in a tryptophan-aspartic acid (W-D) dipeptide. Several of these repeats are combined to form a type of protein domain called the WD domain.

Genes annotated directly (3):
- fpaA (cytosolic glycoprotein FP21): enables, IPI with agtA PMID:24550398; IEA
- fpaB-1 (cytosolic glycoprotein FP21): enables, IPI with agtA PMID:24550398; IEA
- fpaB-2 (cytosolic glycoprotein FP21): enables, IPI with agtA PMID:24550398; IEA

Identifier: GO:0071987
Synonyms: beta-transducin repeat domain binding; WD domain binding
Parent terms: is a protein domain specific binding
